# nucleobase-containing compound kinase activity

Organism: Dictyostelium discoideum
Source: Gene Ontology annotations
Aspect: molecular function
Evidence codes: IEA electronic annotation

Catalysis of the transfer of a phosphate group, usually from ATP or GTP, to a nucleobase, nucleoside, nucleotide or polynucleotide substrate.

Genes annotated directly: enables, IEA (5):
- DDB_G0287839 (adenylate kinase)
- DDB_G0276407 (adenylate kinase)
- pyrK (UMP-CMP kinase)
- adkB (adenylate kinase)
- adkA (adenylate kinase)

Further genes annotated to more specific terms (20):
dgk, DDB_G0282695, clp1, ndkC-1, udkA, dtymk, PNKP, udkC, dak, nol9, udkD, adk, udkB, thyB, DDB_G0292928, DDB_G0279053, ndkC-2, gmkA, ndkM, DDB_G0278493

Identifier: GO:0019205
Parent terms: is a kinase activity
Child terms with annotated genes: nucleoside diphosphate kinase activity (4); deoxynucleoside kinase activity (3); nucleoside kinase activity (5); nucleoside triphosphate adenylate kinase activity (1); deoxynucleoside phosphate kinase activity, ATP as phosphate donor (2); nucleoside monophosphate kinase activity (7); nucleoside phosphotransferase activity (1); polynucleotide 5'-hydroxyl-kinase activity (4)
